# REACTOME_ACTIVATION_OF_STAT3_BY_CADHERIN_ENGAGEMENT

Organism: Mus musculus
Source: MSigDB 2026.2.Mm, Reactome pathways

Activation of STAT3 by cadherin engagement

Members (41):
Farp2, Cdh11, Actg1, Traf7, Cdc42, Uba52, Rps27a, Stat3, Ctnna1, Src, Jup, Xiap, Ctss, Ubc, Ctsb, Il6ra, Uba52rt, Acta2, Rnf19b, Nfkb1, Rela, Dock1, Actg2, Rac1, Actb,
Vav2, Hace1, Il6, Tyk2, Ctnnd1, Cbll1, Vcl, Ctsl, Actc1, Ubb, Il6st, Birc2, Elmo1, Ctnnb1, Acta1, Jak2

Exact source: R-MMU-9958825
